Organism: Caenorhabditis elegans
Source: WormEnrichr library Coexpression Predicted GO Cellular Component 2018
Set type: genes predicted for the term from their co-expression with genes already linked to it

Genes (96):
- aakb-1 (5'-AMP-activated protein kinase subunit beta-1)
- ain-1 (ALG-1 INteracting protein)
- anmt-1 (Nicotinamide N-methyltransferase)
- apl-1 (Amyloid-beta-like protein)
- bgal-1 (Beta-galactosidase)
- C04F12.8 (Protein-tyrosine-phosphatase)
- C27F2.4 (Methyltransferase BUD23)
- C36E6.2 (Nbr1 FW domain-containing protein)
- C55A1.1 (Seven TM Receptor)
- cdd-1 (Cytidine deaminase)
- ceh-16 (Homeobox protein engrailed-like ceh-16)
- ceh-20 (Homeobox protein ceh-20)
- ceh-48 (One cut domain family member)
- cit-1.2 (Cyclin-T1.2)
- cki-1 (Cyclin-dependent kinase inhibitor 1)
- cox-5B (COX5B-domain-containing protein)
- crtc-1 (CREB-regulated transcription coactivator 1 homolog)
- dct-1 (NIP3 homolog)
- dhcr-7 (7-dehydrocholesterol reductase)
- dsh-1 (DiSHevelled related)
- dyf-6 (Intraflagellar transport protein 46 homolog)
- egl-9 (Hypoxia-inducible factor prolyl hydroxylase)
- elt-3 (Transcription factor elt-3)
- elt-6 (Transcription factor elt-6)
- emre-1 (Essential MCU regulator, mitochondrial)
- epg-9 (Autophagy-related protein 101)
- F23C8.13 (PDZ domain-containing protein)
- F30A10.9 (PIN domain-containing protein)
- F36D4.4 (G-protein coupled receptors family 1 profile domain-containing protein)
- F54E7.9 (N-terminal methionine N(alpha)-acetyltransferase NatE)
- fos-1 (Transcription factor fos-1)
- fox-1 (Sex determination protein fox-1)
- gcy-35 (Guanylate cyclase domain-containing protein;Soluble guanylate cyclase gcy-35)
- gfrp-1 (GTP cyclohydrolase 1 feedback regulatory protein)
- gnrr-2 (G-protein coupled receptors family 1 profile domain-containing protein)
- grdn-1 (Girdin homolog)
- his-71 (Histone H3.3 type 1)
- hmr-1 (Cadherin-related hmr-1)
- hot-4 (Homolog of Odr-2 (Two))
- irx-1 (Putative iroquois-class homeodomain protein irx-1)
- ldb-1 (LIM domain-binding protein 1;LIM interaction domain-containing protein)
- let-381 (Forkhead box protein F)
- lgc-54 (Ligand-Gated ion Channel)
- lhpp-1 (Phospholysine phosphohistidine inorganic pyrophosphate phosphatase)
- lin-26 (Transcription factor lin-26)
- mab-5 (Homeobox protein mab-5)
- maea-1 (E3 ubiquitin-protein transferase MAEA)
- mgl-1 (G-protein coupled receptors family 3 profile domain-containing protein;putative metabotropic glutamate receptor mgl-1)
- mlc-3 (EF-hand domain-containing protein;Myosin, essential light chain)
- ndx-9 (NAD(+) diphosphatase;NAD-capped RNA hydrolase ndx-9)
- nhj-1 (MRG domain-containing protein)
- nnt-1 (NAD(P) transhydrogenase, mitochondrial)
- nsy-7 (Transcription factor nsy-7)
- obr-3 (PH domain-containing protein)
- pab-2 (Polyadenylate-binding protein)
- pha-4 (Defective pharyngeal development protein 4)
- pmk-1 (Mitogen-activated protein kinase pmk-1)
- pptr-1 (Serine/threonine-protein phosphatase 2A regulatory subunit pptr-1)
- pros-1 (Homeobox protein prospero homolog 1)
- ptp-4A2 (TYR_PHOSPHATASE_2 domain-containing protein)
- R09D1.13 (Protein kinase domain-containing protein)
- rcan-1 (Calcipressin-like protein)
- somi-1 (Zinc finger protein somi-1)
- sox-3 (Transcription factor sox-3)
- str-101 (Serpentine receptor class r-10)
- str-102 (Serpentine receptor class r-10)
- str-136 (Serpentine receptor class r-10)
- str-178 (Serpentine receptor class r-10)
- str-217 (G-protein coupled receptor str-217)
- str-250 (Seven TM Receptor)
- str-88 (Serpentine receptor class r-10)
- sucl-1 (Succinate--CoA ligase)
- sup-12 (RRM domain-containing protein)
- svh-2 (Tyrosine-protein kinase receptor svh-2)
- tnc-2 (Troponin C)
- trx-1 (Thioredoxin-1)
- tsp-15 (Tetraspanin-15)
- tsp-20 (Tetraspanin)
- tsp-9 (Tetraspanin)
- tth-1 (Thymosin beta)
- twk-18 (TWiK family of potassium channels protein 18)
- twk-48 (Potassium channel domain-containing protein)
- twk-49 (Potassium channel domain-containing protein)
- unc-62 (Homeobox protein unc-62)
- unc-87 (Protein unc-87)
- unc-96 (CRE-UNC-96 protein)
- unc-97 (LIM domain-containing protein unc-97)
- vab-3 (Paired box protein 6 homolog)
- vab-8 (Kinesin-like protein vab-8)
- vha-19 (V-type proton ATPase subunit S1)
- vha-2 (V-type proton ATPase 16 kDa proteolipid subunit c 3)
- vha-3 (V-type proton ATPase 16 kDa proteolipid subunit 2/3)
- Y53G8B.1 (maleylacetoacetate isomerase)
- Y94A7B.11 (Reactive oxygen species modulator 1)
- zfp-3 (C3H1-type domain-containing protein)
- ZK1053.7 (pseudo)

Gene set: amphisome (GO:0044753)
